OPRK1
Homo sapiens, Harmonizome dataset Pathway Commons Protein-Protein Interactions

opioid receptor, kappa 1.  (NCBI Entrez Gene Database, 4986)

Link: http://www.ncbi.nlm.nih.gov/gene/4986
Set type: interacting protein
Association: protein-protein associations from low-throughput or high-throughput protein-protein interaction data
Measurement: association by data aggregation

Genes (20):
AUP1, GABARAP, GABARAPL1, GJA4, GNA15, GPRASP1, GRK1, GRK2, GRK3, GRK4, GRK5, GRK6, GRK7, NHERF1, OPRD1, SIAH1, SIAH2, UBC, VAPA, WLS
